Organism: Homo sapiens
Source: miEAA, GO Annotations indirect mature

microRNAs (403):
hsa-miR-363-3p, hsa-miR-216a-3p, hsa-miR-3942-3p, hsa-miR-6864-3p, hsa-miR-6132, hsa-miR-1295b-3p, hsa-let-7a-5p, hsa-miR-548ak, hsa-miR-6079, hsa-miR-4722-3p, hsa-miR-5089-5p, hsa-miR-1-3p, hsa-miR-4774-3p, hsa-miR-491-5p, hsa-miR-192-5p, hsa-miR-3191-3p, hsa-miR-7703, hsa-miR-4310, hsa-miR-6808-5p, hsa-miR-3926, hsa-miR-6780b-5p, hsa-miR-548y, hsa-miR-214-5p, hsa-miR-6859-5p, hsa-miR-29a-3p,
hsa-miR-6807-5p, hsa-miR-548l, hsa-miR-3974, hsa-miR-222-3p, hsa-miR-383-3p, hsa-miR-769-5p, hsa-miR-6790-3p, hsa-miR-658, hsa-miR-612, hsa-miR-4669, hsa-miR-3938, hsa-miR-6081, hsa-miR-877-3p, hsa-miR-4793-3p, hsa-miR-6891-5p, hsa-let-7i-5p, hsa-miR-551b-3p, hsa-miR-6843-3p, hsa-miR-513c-5p, hsa-miR-6894-5p, hsa-miR-7847-3p, hsa-miR-3617-3p, hsa-miR-4311, hsa-miR-4498, hsa-miR-665,
hsa-miR-5787, hsa-miR-1976, hsa-miR-3622a-5p, hsa-miR-548i, hsa-miR-2392, hsa-miR-6754-5p, hsa-miR-4722-5p, hsa-miR-6782-5p, hsa-miR-4538, hsa-miR-514b-5p, hsa-miR-548ap-5p, hsa-miR-7114-3p, hsa-miR-548g-3p, hsa-miR-6506-5p, hsa-miR-5682, hsa-miR-7-5p, hsa-miR-4465, hsa-miR-4739, hsa-let-7c-5p, hsa-miR-4738-3p, hsa-miR-1199-5p, hsa-miR-378a-5p, hsa-miR-548k, hsa-miR-3664-5p, hsa-miR-6836-3p,
hsa-miR-7977, hsa-miR-4270, hsa-miR-4721, hsa-miR-6876-5p, hsa-miR-3187-5p, hsa-miR-375-3p, hsa-miR-767-5p, hsa-miR-548ay-5p, hsa-miR-4707-3p, hsa-miR-6829-3p, hsa-miR-144-3p, hsa-miR-3681-3p, hsa-miR-628-5p, hsa-miR-4324, hsa-miR-4476, hsa-miR-3074-5p, hsa-miR-4468, hsa-miR-328-5p, hsa-miR-215-5p, hsa-miR-552-3p, hsa-miR-33a-3p, hsa-miR-548w, hsa-miR-675-5p, hsa-miR-193b-5p, hsa-miR-379-5p,
hsa-miR-92a-3p, hsa-miR-1229-3p, hsa-miR-8071, hsa-miR-4784, hsa-miR-3928-3p, hsa-miR-651-3p, hsa-miR-6502-5p, hsa-miR-3129-3p, hsa-miR-5692c, hsa-miR-4284, hsa-miR-592, hsa-miR-5680, hsa-miR-4453, hsa-miR-4285, hsa-miR-6727-3p, hsa-miR-196b-5p, hsa-miR-8055, hsa-miR-764, hsa-miR-3116, hsa-miR-6847-5p, hsa-miR-3151-5p, hsa-miR-4500, hsa-miR-4683, hsa-miR-30d-5p, hsa-miR-6719-3p,
hsa-miR-4251, hsa-miR-1321, hsa-miR-6880-5p, hsa-miR-637, hsa-miR-1297, hsa-let-7d-5p, hsa-miR-129-5p, hsa-miR-3927-3p, hsa-miR-92b-3p, hsa-miR-5692b, hsa-miR-548a-5p, hsa-miR-6514-3p, hsa-miR-4533, hsa-miR-3125, hsa-miR-4786-5p, hsa-miR-7107-5p, hsa-miR-6733-3p, hsa-miR-5197-3p, hsa-miR-4704-5p, hsa-miR-4524a-3p, hsa-miR-3173-3p, hsa-miR-4505, hsa-miR-374b-5p, hsa-miR-6800-3p, hsa-miR-6125,
hsa-miR-1307-3p, hsa-miR-559, hsa-miR-6783-5p, hsa-miR-6831-5p, hsa-miR-646, hsa-miR-3916, hsa-miR-589-3p, hsa-miR-4293, hsa-miR-92b-5p, hsa-miR-608, hsa-miR-6884-5p, hsa-miR-500b-3p, hsa-miR-548ax, hsa-miR-15a-5p, hsa-miR-324-3p, hsa-miR-32-5p, hsa-miR-155-5p, hsa-miR-6766-5p, hsa-miR-221-5p, hsa-miR-369-3p, hsa-miR-367-3p, hsa-miR-548au-5p, hsa-miR-6513-3p, hsa-miR-6848-3p, hsa-miR-4781-5p,
hsa-miR-183-5p, hsa-miR-4795-5p, hsa-miR-664a-5p, hsa-miR-485-5p, hsa-miR-4478, hsa-miR-329-3p, hsa-miR-610, hsa-miR-6821-3p, hsa-miR-5699-5p, hsa-miR-548d-5p, hsa-miR-195-5p, hsa-miR-4508, hsa-miR-135a-3p, hsa-miR-6799-5p, hsa-miR-30e-5p, hsa-miR-5003-3p, hsa-miR-7109-5p, hsa-let-7b-5p, hsa-miR-548o-5p, hsa-miR-4466, hsa-miR-6124, hsa-miR-6810-5p, hsa-miR-4493, hsa-miR-1234-3p, hsa-miR-5697,
hsa-miR-409-3p, hsa-miR-186-5p, hsa-miR-342-5p, hsa-miR-6795-5p, hsa-miR-433-5p, hsa-miR-29c-3p, hsa-miR-15b-5p, hsa-miR-5583-5p, hsa-miR-4689, hsa-miR-615-3p, hsa-miR-4257, hsa-miR-4458, hsa-miR-548b-5p, hsa-miR-6849-3p, hsa-miR-6816-3p, hsa-miR-6840-5p, hsa-miR-4768-3p, hsa-miR-874-5p, hsa-miR-374a-5p, hsa-miR-1203, hsa-miR-548n, hsa-miR-548av-5p, hsa-miR-6770-5p, hsa-miR-6134, hsa-miR-765,
hsa-miR-548c-5p, hsa-miR-1247-3p, hsa-miR-6836-5p, hsa-miR-8062, hsa-miR-3165, hsa-miR-3152-5p, hsa-miR-3144-5p, hsa-miR-548ao-5p, hsa-miR-4748, hsa-miR-499b-3p, hsa-miR-3679-3p, hsa-miR-4793-5p, hsa-miR-4423-3p, hsa-miR-4283, hsa-miR-4464, hsa-miR-5189-5p, hsa-miR-548am-5p, hsa-miR-6816-5p, hsa-miR-662, hsa-miR-548bb-5p, hsa-miR-6720-5p, hsa-miR-3196, hsa-miR-4731-5p, hsa-miR-3150b-3p, hsa-miR-150-5p,
hsa-miR-29b-3p, hsa-miR-30a-5p, hsa-miR-3190-3p, hsa-miR-1909-3p, hsa-miR-1200, hsa-miR-1285-3p, hsa-miR-92a-2-5p, hsa-miR-153-5p, hsa-miR-6822-3p, hsa-miR-548ar-5p, hsa-miR-6738-5p, hsa-miR-544b, hsa-miR-6512-3p, hsa-miR-211-3p, hsa-miR-362-3p, hsa-miR-508-5p, hsa-miR-4451, hsa-miR-4446-3p, hsa-miR-3667-3p, hsa-miR-4651, hsa-miR-6823-3p, hsa-miR-1193, hsa-miR-762, hsa-miR-3672, hsa-miR-6860,
hsa-miR-4709-3p, hsa-miR-5194, hsa-miR-551a, hsa-miR-3929, hsa-miR-1253, hsa-miR-140-5p, hsa-miR-3529-5p, hsa-miR-193b-3p, hsa-miR-548s, hsa-miR-2467-3p, hsa-miR-8054, hsa-miR-3180, hsa-miR-6811-3p, hsa-miR-671-5p, hsa-miR-4492, hsa-miR-548ad-5p, hsa-miR-939-3p, hsa-miR-25-5p, hsa-miR-548j-5p, hsa-miR-24-3p, hsa-miR-766-5p, hsa-miR-597-5p, hsa-miR-885-5p, hsa-let-7f-5p, hsa-miR-6872-3p,
hsa-miR-6791-3p, hsa-miR-128-3p, hsa-miR-548ae-5p, hsa-miR-504-3p, hsa-miR-6804-5p, hsa-miR-4303, hsa-miR-3156-5p, hsa-miR-6814-5p, hsa-miR-6756-5p, hsa-miR-585-5p, hsa-miR-6716-3p, hsa-miR-548h-5p, hsa-miR-3689d, hsa-miR-6747-3p, hsa-miR-766-3p, hsa-miR-3163, hsa-miR-4756-5p, hsa-miR-7161-3p, hsa-miR-7108-3p, hsa-miR-4441, hsa-miR-98-5p, hsa-miR-6847-3p, hsa-miR-6858-5p, hsa-miR-6502-3p, hsa-miR-1914-3p,
hsa-miR-7154-3p, hsa-miR-4725-3p, hsa-miR-562, hsa-miR-6828-5p, hsa-miR-548m, hsa-miR-483-3p, hsa-miR-6771-3p, hsa-miR-7157-5p, hsa-miR-6851-5p, hsa-miR-136-5p, hsa-miR-335-5p, hsa-miR-6734-3p, hsa-miR-4524b-3p, hsa-miR-5087, hsa-let-7g-5p, hsa-miR-7152-5p, hsa-miR-548av-3p, hsa-miR-2114-3p, hsa-miR-2110, hsa-miR-6778-3p, hsa-miR-18a-3p, hsa-miR-4717-3p, hsa-miR-1252-5p, hsa-miR-203a-5p, hsa-miR-4652-5p,
hsa-miR-1301-5p, hsa-miR-16-5p, hsa-miR-6077, hsa-miR-548as-5p, hsa-miR-329-5p, hsa-miR-6887-5p, hsa-miR-548aq-5p, hsa-miR-6722-3p, hsa-miR-5582-5p, hsa-miR-6751-3p, hsa-miR-6793-3p, hsa-miR-1913, hsa-miR-340-3p, hsa-miR-1251-5p, hsa-miR-26b-5p, hsa-miR-3190-5p, hsa-miR-5001-5p, hsa-miR-4325, hsa-miR-6885-5p, hsa-miR-4664-5p, hsa-miR-4433a-3p, hsa-miR-4467, hsa-miR-26a-5p, hsa-miR-8073, hsa-miR-484,
hsa-miR-6827-3p, hsa-miR-548ab, hsa-miR-486-3p, hsa-miR-202-3p, hsa-miR-3185, hsa-miR-4279, hsa-miR-4794, hsa-miR-216b-5p, hsa-miR-4715-3p, hsa-miR-4271, hsa-miR-3180-3p, hsa-miR-34a-5p, hsa-miR-1180-5p, hsa-miR-6888-5p, hsa-miR-661, hsa-miR-499a-3p, hsa-miR-3658, hsa-miR-1292-3p, hsa-miR-191-3p, hsa-miR-296-3p, hsa-miR-3064-3p, hsa-miR-619-5p, hsa-miR-25-3p, hsa-miR-6871-3p, hsa-let-7e-5p,
hsa-miR-6820-5p, hsa-miR-224-5p, hsa-miR-4252

microRNA set: exonuclease activity (GO:0004527)
